Deneddylase-1 (SENP8)
Therapeutic Target Database, literature-reported target

Gene: SENP8
Synonyms: Sentrin/SUMO-specific protease SENP8; Sentrin-specific protease 8; Protease, cysteine 2; PRSC2; NEDP1; NEDD8-specific protease 1; FKSG8; DEN1
Class: Peptidase
EC number: EC 3.4.22.-
Function: Protease that catalyzes two essential functions in the NEDD8 pathway: processing of full-length NEDD8 to its mature form and deconjugation of NEDD8 from targeted proteins such as cullins or p53.

Drugs by highest clinical status
Investigative: ST074946 (inhibitor)
